Organism: Homo sapiens
Source: Rat Genome Database disease ontology annotations
Evidence codes: IAGP association of genotype and phenotype

Genes annotated directly (1):
- TCF12 (transcription factor 12): IAGP from ClinVar; IAGP from OMIM; IAGP from ClinVar PMID:23354436; 1 more

Disease: Hypogonadotropic Hypogonadism 26 with or without Anosmia
Characterized by micropenis and cryptorchidism at birth in male patients, and absent puberty and anosmia in male or female patients. Caused by heterozygous mutation in the TCF12 gene on chromosome 15q21.
Identifier: DOID:9002666
Synonyms: HH26
Parent terms: is a hypogonadotropic hypogonadism
